MP:0000613 abnormal salivary gland morphology
Mus musculus, Enrichr library MGI Mammalian Phenotype 2017

Set type: genes associated with a phenotype

Genes (17):
- Pgm3 (phosphoglucomutase 3)
- Sox2 (SRY (sex determining region Y)-box 2)
- Fasl (Fas ligand)
- Fam20c (FAM20C, golgi associated secretory pathway kinase)
- Peli1 (pellino 1)
- Aire (autoimmune regulator)
- Map3k14 (mitogen-activated protein kinase kinase kinase 14)
- Cftr (CF transmembrane conductance regulator)
- E2f1 (E2F transcription factor 1)
- Gnptab (N-acetylglucosamine-1-phosphate transferase, alpha and beta subunits)
- Top3b (topoisomerase (DNA) III beta)
- Il2 (interleukin 2)
- Ptpn22 (protein tyrosine phosphatase, non-receptor type 22 (lymphoid))
- Cyp19a1 (cytochrome P450, family 19, subfamily a, polypeptide 1)
- Ocln (occludin)
- Il2ra (interleukin 2 receptor, alpha chain)
- Nkx3-1 (NK3 homeobox 1)
